Epidermal growth factor (EGF)
Therapeutic Target Database, successful target

Gene: EGF
Synonyms: Proepidermal growth factor; Pro-epidermal growth factor
Class: Growth factor
Function: Magnesiotropic hormone that stimulates magnesium reabsorption in the renal distal convoluted tubule via engagement of EGFR and activation of the magnesium channel TRPM6. Can induce neurite outgrowth in motoneurons of the pond snail Lymnaea stagnalis in vitro. EGF stimulates the growth of various epidermal and epithelial tissues in vivo and in vitro and of some fibroblasts in cell culture.

Drugs by highest clinical status
Approved: Epidermal growth factor (modulator)
Investigative: Hebervis (modulator)
